# interleukin-7 receptor complex

Organism: Homo sapiens
Source: Gene Ontology annotations
Aspect: cellular component
Evidence codes: NAS non-traceable author statement

A protein complex that binds interleukin-7 (IL-7) and that consists of, at a minimum, an interleukin, an alpha and a gamma chain as well as optional additional kinase subunits. The alpha chain binds IL-7 with high affinity and subsequently binds the cytokine receptor common gamma chain that forms part of multiple interleukin receptors.

Genes annotated directly (3):
- IL7R (interleukin 7 receptor): part of, NAS PMID:19141282
- IL7 (interleukin 7): part of, NAS PMID:19141282
- IL2RG (interleukin 2 receptor subunit gamma): part of, NAS PMID:19141282

Identifier: GO:1905540
Synonyms: IL-7 receptor complex; IL-7-receptor complex; IL7 receptor complex; IL7-receptor complex
Parent terms: is a signaling receptor complex
